Organism: Arabidopsis thaliana
Source: Gene Ontology annotations
Aspect: biological process
Evidence codes: IEP expression pattern; IMP mutant phenotype; IPI physical interaction

Genes annotated directly (3):
- AT1G27461 (uncharacterized protein): involved in, IPI with TTG1 PMID:40836844
- TT16 (K-box region and MADS-box transcription factor family protein): acts upstream of or within, IMP PMID:12368498
- TT8 (basic helix-loop-helix (bHLH) DNA-binding superfamily protein): acts upstream of or within, IEP PMID:16709193

GO term: regulation of proanthocyanidin biosynthetic process
Any process that modulates the frequency, rate or extent of proanthocyanidin biosynthetic process.
Identifier: GO:2000029
Synonyms: regulation of proanthocyanidin anabolism; regulation of proanthocyanidin biosynthesis; regulation of proanthocyanidin formation; regulation of proanthocyanidin synthesis
Parent terms: is a regulation of secondary metabolite biosynthetic process; is a regulation of phenylpropanoid metabolic process
Regulates: regulates proanthocyanidin biosynthetic process
